Organism: Homo sapiens
Source: Harmonizome dataset GWASdb SNP-Phenotype Associations
Set type: phenotype
Association: gene-phenotype associations by manual GWAS curation
Measurement: genetic association by data aggregation from genome-wide association and other genetic association studies

Genes (83):
LRRK1, TCF4, LPAR1, COL5A1, FNDC3B, ADAMTS6, TMEM248, CWC27, SMAD3, ARID5B, TMEM132C, COL4A3, CHSY1, LINC00578, USP37, NR3C2, SOX5, PTPRD, ATP8A1, MTHFD1L, MACROD2, PTPRG, UBXN4, AKAP13, TTLL4,
CS, CDH1, KCTD7, PPP3CA, ADORA3, LOC400655, NUB1, PAN2, NCAM2, LRP1B, ABCC4, ADAM23, PDGFRA, CDH11, TIMP3, MTOR, GPC6, VAX2, NKAIN2, LOC729173, MDGA2, STN1, DNAH5, PDE4D, MAML2,
SMPDL3B, BICC1, SLC8A3, LMO7, PTN, WIPF3, SUCLG2, KCNE3, FLJ45872, EIF2AK4, NXPH1, THSD7B, TMPRSS9, GABRG3, USP53, GRIN2B, SGCA, PRICKLE2, STX8, CACNB4, RFX8, IFIH1, AATF, SNTG1, DSP,
PCMTD1, PXDNL, CNBD1, TRIM67, DAB1, ADAM18, CSMD1, CASS4

Gene list: abnormality of the cornea
Any abnormality of the cornea, which is the transparent tissue at the front of the eye that covers the iris, pupil, and anterior chamber. (Human Phenotype Ontology, HP_0000481)
Link: http://jjwanglab.org/gwasdb/gwasdb2/gwasdb2/go_trait/HP:0000481
